Set: MP_INCREASED_CURVATURE_OF_HAIRS
Species: Mus musculus
Database: MSigDB 2026.2.Mm, Mammalian Phenotype Ontology
Description: greater bending arch of the distinct C- or S- shaped curvature of the hairs
Exact source: MP:0000396

Members (8):
Eda Egfr Ets2 Foxe1 Krt25 Tgfa Tgm3 Tmem79
